Relations of Homo sapiens USP46 in MSigDB transcription factor motif sets, through Pathway Commons

USP46 has its expression controlled by SPI1; TCF3; ZEB1.